# ubiquitin-like protein conjugating enzyme binding

Organism: Gallus gallus
Source: Gene Ontology annotations
Aspect: molecular function
Evidence codes: IEA electronic annotation; IPI physical interaction

Binding to a ubiquitin-like protein conjugating enzyme such as ubiquitin conjugating enzyme.

Genes annotated directly (4):
- PARK7 (Parkinsonism associated deglycase): enables, IEA
- SOX9 (SRY-box 9): enables, IPI with UBE2I PMID:23382206
- UBA2 (ubiquitin like modifier activating enzyme 2): enables, IEA
- UBE3D (ubiquitin protein ligase E3D): enables, IEA

Further genes annotated to more specific terms (15):
ANKIB1 ARIH1 AUP1 PARK2 PPARA RNF14 RNF144A RNF19A RNF19AL SIAH1 SIAH2 SIAH3 TOLLIP TRAF6 ZMYM2

Identifier: GO:0044390
Synonyms: E2 protein ligase binding; small protein conjugating enzyme binding
Parent terms: is a enzyme binding
Child terms with annotated genes: ubiquitin conjugating enzyme binding (16)
